regulation of response to wounding
Rattus norvegicus, Gene Ontology annotations

Any process that modulates the frequency, rate or extent of response to wounding.

Identifier: GO:1903034
Synonyms: regulation of physiological response to wounding
Parent terms: is a regulation of response to stress
Regulates: regulates response to wounding
Child terms with annotated genes: regulation of axon regeneration (43); regulation of wound healing (142); regulation of inflammatory response to wounding (14); negative regulation of response to wounding (93); positive regulation of response to wounding (95)
Aspect: biological process
Evidence codes: IEA electronic annotation; ISO sequence orthology

Genes annotated directly (1):
- Il10 (interleukin 10): involved in, IEA; ISO

Further genes annotated to more specific terms (194):
Mmrn1, Pdgfra, Tspan8, Il17a, Prkg1, Grn, Ddr2, Enpp4, Fermt1, Cntf, Map2k1, Ano6, C1qtnf1, Mif, Ptprf, Tbxa2r, Rreb1, F2r, Inpp5f, Cldn1, F11, Ntrk3, Foxa2, Ptk2, Kank1,
Arfgef1, F12, Arhgef2, Ephb2, Wfdc1, Fkbp1b, Mir15b, Ajap1, Ccn4, Pdgfb, F2, Hrgl1, Vkorc1, Pf4, Anxa1, Spp1, Omg, Duox2, Pum2, Mtor, Mir222, Abhd17a, Tmem97, Alox12, Dmtn,
Fgg, Hpse, Cd36l1, Eppk1, Smoc2, Smad3, Reg3g, Il33, Hif1a, Cask, Clec7a, Alox5, Adamts18, LOC134486712, Ocln, Reg3a, S100a9, Plg, Prkcd, Scarf1, Slc12a2, F7, Cd24, Mir34a, Prkce,
Ubash3b, Xylt1, Kng2l1, Dsg2, Adam17, Map2k2, Adtrp, Kremen1, Nfe2l2, Thbd, Cav1, Vtn, Duox1, Fgf2, Ccl2, Hmgb1, Rtn4r, Ndel1, F2rl1, Cd36, Fermt2, Trpv1, F3, Serpine2, Stat3,
St3gal4, Siglecg, Gp5, Vil1, Tfpi, Gp1ba, Ceacam1, Emilin2, Mir221, Thbs1, Prdx2, Plcg1, Wnt4, Src, Serpine1, Itgb1, Rtn4rl1, Atp7a, Foxc2, Kng2, Xbp1, Cldn4, Adra2a, Cd109, Epha4,
Hbegf, Mdk, Cldn3, Rgma, LOC134486345, Srsf6, Actg1l1, Cd9, Sh2b3, Pdgfa, Anxa2, Hras, Nrg1, Reg3b, Clasp1, Cadm4, Fga, Actg1, Tmx1, Serpinf2, Ptger4, Plau, Klf4, Insl3, Vegfb,
Clasp2, Mir29a, Lrp1, Phldb2, Opn5, Fgb, Apoh, Flna, Rtn4, Ptpn6, Tnfrsf12a, Proc, Tnf, Vwf, Tafa5, Git1, Crk, Kng1, Ptprs, Fignl2, Braf, Bdnf, Mylk, Stk24, Cxcr4,
Neo1, Ptn, Hrg, Tnr, Anxa5, Rtca, Pten, Extl3, Lrig2, Igf1r, Dsc2, Klkb1, Mir21, Myoz1, Cpb2, Apoe, Kiaa0319, Mir451a, Mir200b
